plasma membrane raft organization (GO:0044857)
Mus musculus, miEAA, GO Annotations indirect mature

microRNAs (12):
mmu-miR-186-5p mmu-miR-1930-5p mmu-miR-1950 mmu-miR-26a-5p mmu-miR-3059-5p mmu-miR-3073a-5p mmu-miR-433-3p mmu-miR-448-5p mmu-miR-470-5p mmu-miR-693-3p mmu-miR-712-5p mmu-miR-9-5p
